Organism: Mus musculus
Source: Enrichr library MGI Mammalian Phenotype 2017
Set type: genes associated with a phenotype

Genes (17):
Atoh1 Comt Cpeb2 Dhcr7 Dscam Hmox2 Ighmbp2 Mir34a Ndufs4 Nrxn1 Phox2a Scube3 Slc6a9 Sox11 Tph2 Unc13a Zscan10

Gene list: MP:0005574 decreased pulmonary respiratory rate
